# monocarboxylic acid transport (GO:0015718)

Organism: Danio rerio
Source: FishEnrichr library GO Biological Process GeneRIF Predicted zscore
Set type: genes predicted for the term from their co-expression with genes already linked to it

Genes (102):
acvr1l agt ajuba akap12b aldh1l1 anln aspm buc caprin2 cat ccnb1 ccnb2 ccne1 cdh1 cdt1 chd8 cldn15lb csad ctcf ctnna1 ctsba cxadr cxcl12a cyp11a1.1 ddx39ab
dio1 dio2 dtl dvl2 eepd1 eif4ebp3l elavl1a epcam esco2 f10 fbl foxa2 foxa3 gata6 gdf3 gna13b gpc4 gpx4a gspt1l hcfc1a hnf1ba hsd17b4 igf1 igfbp2a ippk
irag2 jmjd6 leg1.1 leg1.2 llgl1 llgl2 lmo7b lnx2b met metap2b micall2a micall2b mid1ip1l mthfd1b mttp mylipa nanog ncapd2 ncaph nucleolin pak4 panx1a pip5k1aa plxnb2a.1 pou5f3
prmt6 prpf8 rac1a racgap1 rarab rbpja ror2 sall4 sass6 shbg slc25a25a slc26a6l1 slc4a2a slco1d1 sox11b sox19b tdgf1 tfa tfr2 tjp3 tnpo2a tor1 tpcn2 trpm7 uhrf1
vangl2 znf574
